Gene set: POLR2A heart mm9
Species: Mus musculus
Database: Enrichr library ENCODE TF ChIP-seq 2015
Set type: target genes near binding peaks of a transcription factor in ChIP experiments
Resource: http://genome.ucsc.edu/ENCODE/downloads.html

Genes (1999):
1110038B12Rik, 1110038F14Rik, 1110046J04Rik, 1110059E24Rik, 1810009A15Rik, 1810010H24Rik, 1810021B22Rik, 1810030O07Rik, 2310002L09Rik, 2310034G01Rik, 2310057M21Rik, 2410006H16Rik, 2510002D24Rik, 2510039O18Rik, 2610005L07Rik, 2610008E11Rik, 2610035D17Rik, 2610524H06Rik, 2810408M09RIK, 2900060B14Rik, 2900097C17RIK, 3110040N11Rik, 3425401B19Rik, 4632428C04Rik, 4732416N19Rik,
4930429F24Rik, 4930453N24Rik, 4930471M09Rik, 4930503L19Rik, 4931414P19Rik, 4933404O12Rik, 4933421O10Rik, 5031439G07Rik, 5730455P16Rik, 6230400D17Rik, 6330418K02Rik, 6430562O15Rik, 6530402F18Rik, 6720483E21Rik, 6820431F20Rik, 9130008F23Rik, 9130401M01Rik, 9330117O12Rik, 9330175M20Rik, 9530068E07Rik, A930016O22Rik, AA543186, Abca1, Abca9, Abcb7,
Abcc9, Abcd2, Abcg2, Abhd13, Abhd17a, Abraxas1, Abt1, Acad9, Acat1, Acot1, Acot2, Actb, Actn1, Actn2, Actr1b, Actr3b, Actr6, Adam10, Adamts2, Adamts1, Adamtsl2, Adamtsl4, Adap2, Adat1, Adcy4,
Adgrd1, Adh5, Adm, Adnp2, Adprs, Adrb2, Afap1l1, Aff4, Afg3l2, Afmid, Agfg1, Agrn, Ahcyl1, Ahr, AI314180, AI317395, AI464131, AI467606, Ak3, Akap8, Akr1b1, Alad, Aldh1a1, Aldh1a3, Aldh1l1,
Aldh3a2, Aldh3b1, Aldh6a1, Alg3, Alkbh1, Alox5ap, Alpk3, Amdhd2, Amfr, Ammecr1, Anapc4, Ankfy1, Ankrd1, Ankrd10, Ankrd12, Ankrd23, Ankrd37, Ankrd39, Ankrd54, Anxa1, Anxa2, Aox1, Ap1s1, Ap1s2, Ap2s1,
Ap3d1, Ap3m1, Ap3s2, Ap5s1, Apc, Apcdd1, Aplp2, Apmap, Apol10b, Apold1, Apool, Appbp2, Aprt, Arcn1, Arfgef2, Por, Arglu1, Arhgap10, Arhgap28, Arhgap42, Arhgef15, Arhgef3, Arid5b, Armc1, Armh4,
Arpc3, Arrdc3, Asap2, Asb10, Asb12, Asb18, Ascc2, Asrgl1, Aste1, Atad3a, Atf6, Atf7, Atf7ip, Atg2b, Atg4b, Atoh8, Atox1, Atp1a1, Atp1b2, Atp1b3, Atp5f1b, Atp5mc3, Atp5me, Atp5mj, Atp5pd,
Atp6v0d1, Atp6v1a, Atp6v1e1, Atp6v1h, Atrx, Atxn10, AU041133, Avpi1, B3galt4, B3gnt3, Babam2, Bahcc1, Bambi, Batf, Baz1a, Bbs4, Bbx, BC017158, BC026585, BC028528, BC029722, BC031181, BC051226, Bcl11a, Bdp1,
Becn1, Bet1, Bin2, Bloc1s2, Bltp3a, Bms1, Bnip1, Bola1, Bola3, Bphl, Bpnt2, Brd1, Brd4, Brf2, Brms1, Brms1l, Brpf1, Bst2, Btf3l4, Btnl9, Bub3, Bvht, C1d, C1qc, C1qtnf7, C1qtnf9,
C2cd4b, Ca14, Ca8, Cabcoco1, Cables2, Cabyr, Cachd1, Cad, Cadm1, Calcrl, Calhm5, Calm1, Camk1, Camta2, Capn7, Capns1, Capza2, Carns1, Caskin2, Casp3, Casp4, Cast, Cavin1, Cavin3, Cbr4,
Cbx4, Cbx5, Ccdc124, Ccdc126, Ccdc66, Ccdc90b, Ccl2, Ccl7, Ccnh, Ccr1, Cd300ld, Cd93, Cdan1, Cdc23, Cdc25a, Cdc37, Cdc42ep2, Cdh13, Cdk16, Cdk18, Cdk2ap2, Cdk5rap3, Cdo1, Cdr2l, Cds2,
Cdyl2, Ceacam1, Cebpa, Cenatac, Cenpt, Cep70, Cep85l, Cetn2, Cfap298, Cfap36, Cfap53, Cfdp1, Cflar, Ch25h, Chd2, Chd6, Chic2, Chm, Chmp2b, Chmp4c, Chrm2, Chst2, Chst7, Chsy1, Cisd1,
Cited2, Ckm, Ckmt2, Clasrp, Clic4, Clip1, Clk4, Cltb, Cmbl, Cmc2, Cmklr1, Cmtm6, Coa3, Cog3, Col1a1, Col4a5, Col5a1, Col5a3, Col6a3, Col8a1, Commd2, Commd4, Comtd1, Copb1, Copg1,
Cops2, Cops3, Cops5, Copz1, Coq2, Coq3, Coq9, Coro1a, Cox16, Cox19, Cox4i2, Cox6a1, Cox7a2l, Cox7c, Coxfa4, Cp, Cpe, Creb3l2, Creb3l4, Creb5, Crebzf, Creg1, Crim1, Crispld1, Crk,
Crkl, Crls1, Crnkl1, Crot, Cryz, Cs, Csf2rb2, Csgalnact2, Csnk1e, Cspg4, Csrnp2, Cst3, Cstf1, Cstpp1, Ctbs, Cth, Ctla2b, Ctsk, Ctsl, Cul4b, Cwf19l2, Cxcl1, Cxcl9, Cxxc1, Cxxc5,
Cyb5a, Cyp1b1, Cyp27a1, Cyp4b1, Cyp4f16, Cyp4v3, Cytip, D030056L22Rik, D130017N08Rik, D17H6S53E, D630003M21Rik, Dact1, Daglb, Dars2, Dcaf1, Dcbld2, Dcps, Dctn3, Dcxr, Ddi2, Ddit4, Ddt, Ddx1, Ddx11, Ddx23,
Ddx27, Ddx3x, Ddx5, Ddx52, Degs1, Dennd11, Dennd2a, Depdc7, Depp1, Deptor, Dera, Derl1, Derl2, Des, Dexi, Dgat2, Dgkq, Dgkz, Dglucy, Dhdds, Dhrs3, Dhx36, Dhx37, Dhx38, Diablo,
Diaph1, Dkk3, Dmac1, Dmac2, Dmap1, Dmd, Dnaaf10, Dnajb4, Dnajb6, Dnajb9, Dnajc13, Dnajc15, Dnajc16, Dnajc19, Dnajc2, Dnajc25, Dnmbp, Dnttip1, Dnttip2, Doc2g, Dok3, Dok4, Gpt, Dpcd, Dph1,
Dpp8, Dpyd, Drap1, Drg2, Dsg2, Dtna, Dusp1, Dusp16, Dusp23, Dut, Dvl2, Dym, Dync2li1, Dzip3, E2f6, E330020D12Rik, Ebag9, Echdc3, Ecm1, Edc3, Edc4, Ednra, Eef1akmt2, Eeig1, Eeig2,
Efcc1, Efhb, Efnb1, Egr1, Eid2, Eif2ak3, Eif2b1, Eif2b2, Eif2d, Eif2s3x, Eif3c, Eif3e, Eif3f, Eif3g, Eif3h, Eif4e3, Eif4h, Elf1, Eln, Emc9, Enah, Enc1, Endog, Engase, Enho,
Entpd4, Entrep3, Ep400, Hlf, Epb41l4aos, Epdr1, Epg5, Epha4, Ephb1, Ephb3, Ephx1, Eral1, Erap1, Erbin, Ercc2, Ercc6, Erg28, Ern1, Errfi1, Esyt1, Etaa1, Etfb, Ets1, Etv5, Evi2a,
Evi2b, Exoc2, Exoc4, Exosc2, Exosc3, Ext2, Ezh2, F730035M05Rik, F8a, Faap24, Fabp4, Fabp5, Fadd, Fads2, Fam114a2, Fam117b, Fam229b, Fam3c, Fam50a, Fam78a, Fam98b, Fancf, Farsb, Fbh1, Fbn1,
Fbrsl1, Fbxl17, Fbxl3, Fbxl7, Fbxo11, Fbxo25, Fbxo31, Fbxo38, Fbxo48, Fcgr2b, Fdx1, Fgfrl1, Fhl4, Fitm2, Fkbp4, Fkbpl, Flad1, Flt1, Flvcr1, Fmo1, Fn1, Fnbp1l, Fntb, Fos, Fosb,
Foxc1, Foxred1, Fra10ac1, Frmd6, Frmd8, Frs2, Frzb, Fsd2, Ftl1, Fundc1, FUT10, Fxr2, Fzd2, Fzd7, Gab1, Gabre, Gadd45a, Gadd45b, Gadd45gip1, Galnt18, Ganab, Gapdh, Garem1, Gas1, Gata6,
Gbf1, Gbp7, Gbp9, Gch1, Gclc, Gcsh, Gde1, Gdpgp1, Gemin7, Gfus, Ggct, Ggnbp1, Ggps1, Ggt5, Gimap4, Gimap6, Glrx3, Gls, Gm10033, Gm10778, Gm10790, Gm10791, Gm12409, Gm12669, Gm14325,
Gm15133, Gm15408, Gm15772, Gm16386, Gm16793, Gm19522, Gm2518, Gm38431, Gm4925, Gm5069, Gm5464, Gm6644, Gm6787, Gm9054, Gmip, Gnai3, Gnb1, Gnb2, Gnb4, Gnpda2, Gorab, Gosr1, Got2, Gpatch3, Gphr,
Gpihbp1, Gpn3, Gpr137b-ps, Gpr183, Gprasp3, Gpx8, Gramd2b, Grb14, Grhl1, Grina, Gripap1, Grpel1, Grsf1, Grwd1, Gsdmd, Gstm2, Gstp1, Gtf2f2, Gtf2h4, Gtf3c1, Gtf3c3, Gtpbp1, Gucy1a2, Gusb, Gxylt2,
H1f4, H2-D1, H2-K2, H2-L, H2-Q6, H2-Q8, H2-T10, H2-T22, H2-T23, H2ac13, H2ac15, H2ac4, H2ax, H2az1, H2bc11, H2bc12, H2bc14, H2bc4, H2bc8, H3c1, H3c10, H3c11, H3c4, H3c6, H3f3b,
H4c1, H4c11, H4c14, H4c2, H4c3, H4c4, H4c6, H4c9, H6pd, Hacl1, Hacl2, Hadh, Hadhb, Haghl, Harbi1, Hat1, Haus1, Hcls1, Hdac8, Hddc3, Hdhd5, Heatr3, Heatr6, Hdc, Helz,
Hemk2, Herpud1, Hes1, Hhex, Hibadh, Hic1, Hic2, Higd2a, Hikeshi, Hint2, Hint3, Hira, Hjv, Hk2, Hmbox1, Hmces, Hmcn1, Hmgb1, Hmgb3, Hmgxb4, Hnrnph2, Hnrnph3, Cpd, Hpf1, Hps4,
Hrc, Hs3st3b1, Hs6st1, Hsbp1, Hsd17b10, Hsd17b11, Hsd17b8, Hsf1, Hsp90ab1, Hsp90b1, Hspa1a, Hspa4, Hspg2, Hus1, Hyal1, Hyls1, Hypk, Ice2, Icosl, Id1, Id2, Idh3a, Idh3b, Ids, Ier2,
Ier3, Ier5, Ier5l, Ifi30, Ifi47, Ifit1bl2, Ifit2, Ifit3b, Ifngr2, Ifrd1, Ifrd2, Ift52, Igfbp5, Igfbp7, Igsf3, Igsf9b, Iigp1, Iigp1c, Ikbkb, Il10ra, Il1r1, Il1rl2, Il2rg, Il33, Il4ra,
Il6ra, Ilf2, Ing4, Inip, Inmt, Inpp1, Inpp5a, Inpp5e, Inppl1, Insig1, Ints6, Intu, Ip6k3, Ipo11, Iqce, Ireb2, Irf2bp1, Irf7, Irf8, Irs3, Irx1, Iscu, Isg15, Itga7, Itgb3bp,
Itpk1, Itsn1, Jak2, Jpt1, Jrk, Kansl2, Kantr, Kat2a, Kat5, Katnal1, Kbtbd12, Kbtbd6, Kbtbd7, Kcnab3, Kcne4, Elk1, Kcnj8, Kcnk5, Kcnn3, Kcnq1ot1, Kctd17, Kctd3, Kdelr1, Kdm1a, Kdm2a, Kdm3a,
Kdm5d, Kdr, Kidins220, Kif18a, Kif1b, Mpp1, Kif3b, Kin, Klf10, Klf15, Klf4, Klf5, Klf9, Klhl11, Klhl12, Klhl13, Klhl24, Klhl29, Klhl30, Klhl31, Klhl36, Klhl38, Klhl41, Kpna6, Kras,
Krt222, Krtcap2, L3mbtl2, Lactb2, Lama5, Lancl3, Laptm5, Lars2, Lasp1, Ldaf1, Ldhd, Ldlrad3, Lemd3, Letm1, Letm2, Lfng, Lgals1, Lgals4, Lgmn, Lgr4, Lhx6, Lilra5, Lims2, Lix1l, Llph,
Lman2l, Lmbrd2, Lmod1, Lonp1, Lonrf3, Lpin1, Lratd1, Lrig1, Lrp4, Lrpap1, Lrrc20, Lrrc51, Lrrc8c, Ltv1, Lurap1l, Lxn, Lyn, Lypla2, Lyrm2, Lyrm9, Lyve1, Lyz2, M6pr, Mafb, Magee1,
Magoh, Magohb, Malat1, Mall, Man1a2, Map2k4, Map3k2, Mapk1ip1l, Mapk8, MARC2, Marchf2, Marchf7, Mat2a, Mbd4, Mblac1, Mcat, Mcee, Mcm3, Mcm6, Mcmbp, Mcrip2, Mcts1, Mcu, Mdh2, Mdm4,
Med12, Med17, Med24, Med25, Med27, Med28, Med4, Medag, Mef2d, Meg3, Meox1, Mettl15, Mettl18, Mettl21a, Mettl4, Mettl5, Mettl6, Mettl9, Mfap1b, Mfap3, Mfap5, Mff, Mfng, Mfsd12, Mfsd6,
Mgl2, Mgp, Mgst3, Mib1, Micu1, Micu2, Mid1, Mideas, Midn, Miga1, Mindy2, Mir150, Mir484, Mir503hg, MIR5109, Mir5122, Mir5133, Mir99ahg, Mknk1, Mkrn3, Mlec, Mlip, Mlx, Mlxipl, Mmadhc,
Mmgt1, Mmp11, Mmp14, Mmp28, Mndal, Moap1, Mob2, Mpc1, Mphosph6, Mpv17, Mpv17l2, Mrap, Mrfap1, Mri1, Mrpl13, Mrpl16, Mrpl21, Mrpl32, Mrpl33, Mrpl35, Mrpl42, Mrpl51, Mrpl58, Mrpl9, Mrps12,
Mrps14, Mrps18c, Mrps30, Mrps35, Mrps5, Mrps6, Mrtfb, Mms19, Ms4a4d, Ms4a6b, Msc, Msl3l2, Msrb3, Msx1, Mtcl1, Mthfd2l, Mtr, Mtrex, Mtss1, Mtss2, Mturn, Mtx3, Mustn1, Mvb12a, Mx2,
Mxd4, Mxi1, Mycbp2, Mycn, Myh9, Myl12b, Myl6, Mylip, Mylk3, Myo18b, Myocd, Mypn, Mzt2, Nabp1, Nabp2, Nagpa, Naip2, Nap1l1, Napa, Nat10, Naxe, Nbas, Nbeal2, Ncbp3, Nceh1,
Ncln, Ncoa5, Ndfip1, Ndor1, Drg1, Ndrg1, Ndst2, Ndufa8, Ndufa9, Ndufab1, Ndufaf1, Ndufb10, Ndufb5, Ndufb6, Ndufb8, Ndufs4, Nek1, Nes, Nfatc1, Nfatc2ip, Nfib, Nfkbil1, Nfxl1, Ngf, Nhlrc3, Nin,
Ninj1, Nipal3, Nipsnap1, Nit2, Nkap, Nkapl, Nkrf, Nle1, Nlk, Nlrp10, Nmd3, Nmnat1, Nmrk1, Nmt1, Nmt2, Noazfp, Nob1, Arc, Nos3, Notch3, Nploc4, Npm3, Npr1, Nprl3, Nptxr,
Nqo1, Nr1d1, Nr1h2, Nr2c1, Tec, Nrap, Nrip1, Nrros, Nrtn, Nsfl1c, Nsmaf, Nt5c, Ntaq1, Ntmt1, Nudt21, Nudt4, Nudt6, Nup35, Nup50, Nup98, Nupr1, Oaf, Oma1, Ophn1, Oplah,
Opn3, Id3, Orai1, Osbpl8, Osgin1, Otud3, Ovca2, Oxld1, P2ry1, P2ry12, P2ry13, P3h3, Pa2g4, Pabpc1, Pacc1, Pacrgl, Paf1, Pak2, Palld, Pam16, Pank4, Paqr3, Parg, Parp1, Parp14,
Parp2, Pcdh19, Pcdh9, Pcdhga2, Pcf11, Pcsk5, Pcyt2, Pdcd2l, Pdcd5, Pdcl3, Pde6d, Pde7a, Pdgfa, Pdha1, Pdhb, Pdk4, Pdlim7, Pdzd11, Pdzd4, Pear1, Peg3, Peli1, Pelp1, Perm1, Pex11g,
Pex13, Pex14, Pfdn1, Pfdn2, Pfdn5, Pfkp, Pgls, Phf14, Phldb1, Phlpp1, Phrf1, Pias1, Pias4, Piezo1, Pigh, Pim2, Pin1, Pinx1, Pip4k2b, Pip5k1a, Pisd, Pitpnc1, Pkd2l2, Pla2g7, Plagl2,
Plaur, Plcb3, Plekha1, Plekha8, Plekhf2, Plekhm1, Plekho2, Plgrkt, Plin3, Plk3, Plscr4, Plxna4, Pmpca, Pnpt1, Poglut1, Poglut2, Pole4, Polg2, Polh, Rpa2, Polr1f, Polr1h, Polr2e, Polr2f, Polr2g, Rbp7,
Polr3a, Polr3c, Polrmt, Pom121, Pon3, Popdc1, Postn, Pot1b, Pou2af3, Ppan, Ppdpf, Ppic, Ppid, Ppie, Ppif, Ppl, Ppm1h, Ppme1, Ppp1r13b, Ppp1r14a, Ppp1r7, Ppp2cb, Ppp4r2, Pprc1, Prcc,
Prdx1, Prdx6, Prelid1, Prelid2, Prelid3b, Prickle1, Prkab1, Prkar2b, Prkca, Prkcsh, Prob1, Prorp, Prox1, Prpf18, Prpf38b, Prpf40a, Prpsap1, Prpsap2, Prr14l, Prrc2b, Prrx1, Prxl2a, Prxl2b, Psip1, Psma4,
Psma7, Psmb1, Psmb3, Psmb4, Psmb5, Psmb7, Psmb9, Psmc5, Psmd12, Psmd13, Psmd4, Psmd6, Psme1, Psme3, Psmg1, Psmg2, Psmg3, Ptafr, Ptgfr, Ptgr1, Ptms, Ptpdc1, Ptpn9, Lars1, Ptrh1,
Pts, Pwwp3b, Pxmp2, Pxmp4, Pxylp1, Pygb, Pygm, Pyroxd2, Qpctl, Qtrt1, Rab19, Rab21, Rab28, Rab29, Rab32, Rab3ip, Rab43, Rabep1, Rabepk, Rabl6, Rac1, Rack1, Rad23a, Rad9b, Ralgapa1,
Rap2c, Rarres2, Rasa2, Rasd1, Rasgrp3, Rasip1, Rasl11b, Rasl2-9, Rassf1, Rassf5, Raver1, Rbak, Rbfa, Rbm12b2, Rbm17, Rbm4, Rbm41, Rbmxl1, Rcc1l, Rdh11, Rdh5, Rem1, Rer1, Retsat, Rev1,
Rev3l, Rex1bd, Rfc3, Rfwd3, Rfxap, Rgs10, Rgs19, Rgs4, Rhbdl3, Rhob, Rin3, Rint1, Rmnd5b, Rmp24, Rnaseh2a, Rnasel, Rnd1, Rnd3, Rnf121, Rnf122, Rnf141, Zfp36, Rnf168, Rnf169, Rnf181, Rnf187,
Rnf216, Rnf220, Rnf225, Rnps1, Robo4, Rorb, Rp2, Rpain, Rpe, Rpl11, Rpl13a, Rpl14, Rpl18a, Rpl22, Rpl22l1, Rpl34, Rpl34-ps1, Rpl39, Rpl3l, Rpl4, Rplp2, Rpp21, Rps18, Rps19bp1, Rps20,
Rps25, Rps26, Rps4l, Rps6ka5, Rpsa, Rptor, Rpusd1, Rpusd3, Rrp12, Rrp15, Rrp36, Rrp9, Rsl24d1, Rsrp1, Rsu1, Rtl8a, Rtl8b, Rtl8c, S100a11, S100a16, Saal1, Sae1, Samd14, Samd4, Samtor,
Sanbr, Sap30bp, Sart3, Sash1, Sbds, Sbk2, Scn1b, Scn7a, Scnm1, Scrn1, Scyl2, Sdc4, Sdha, Sdhaf1, Sdhc, Sec11a, Sec11c, Sec13, Sec16b, Sec31b, Sec61a2, Sec63, Secisbp2, Selenoo, Sema3g,
Sema6a, Sema7a, Senp2, Senp5, Sephs2, Sepsecs, Septin11, Serpina3n, Serpinb1a, Serpine1, Sertad2, Sesn2, Sf3a3, Sf3b5, Sgcb, Sgms1, Sgsh, Sgta, Sh2b3, Sh3bp5, Sh3glb2, Sh3pxd2a, She, Shpk, Siglece,
Sik1, Sike1, Simc1, Sir2l1, Sirt1, Sirt7, Ska2, Skic2, Slbp, Slc11a1, Slc12a2, Slc15a4, Slc16a1, Slc16a10, Slc17a9, Dda1, Slc1a1, Slc22a17, Slc23a2, Slc25a12, Slc25a17, Slc25a23, Slc25a26, Slc25a3, Slc25a4,
Slc25a42, Slc25a46, Slc25a5, Slc29a3, Slc2a8, Slc30a1, Slc30a5, Slc33a2, Slc35b1, Slc36a1, Slc38a2, Slc38a7, Slc41a2, Slc46a3, Slc49a3, Slc7a5, Slc7a6os, Slc7a7, Slc8a1, Slco3a1, Slf1, Slfn2, Slfn5, Slfn8, Smad4,
Smad6, Smagp, Smarcad1, Smg8, Smim14, Smkr1-ps, Smpd2, Sms, Smtnl2, Smug1, Smyd3, Snai1, Snai2, Snapc2, Snapin, Sned1, Snhg1, Snhg10, Snhg12, Snhg3, Snhg5, Snhg6, Snhg7, Snhg8, Snip1,
Snora31, Snora64, Snord99, Snrnp200, Snrnp27, Snrpb, Snrpb2, Snrpd3, Snrpf, Sntb2, Snx13, Snx17, Snx27, Snx32, Sobp, Socs1, Sod1, Sord, Sos1, Sowahc, Sox18, Sox4, Sox7, Sox8, Sp100,
Spata2l, Spata7, Spcs2, Spdyaos, Specc1, Spi1, Spin4, Spns2, Spr, Spred2, Sprtn, Spry1, Spryd4, Spsb2, Sptlc1, Sqstm1, Srarp, Srebf2, Srek1ip1, Srgn, Srl, Srpk2, Srpk3, Srprb, Srpx2,
Srsf2, Srsf3, Srsf5, Srsf7, Ssh3, Ssna1, Sspn, Ssr2, Ssr3, Ssrp1, Ssu2, Stap2, Stard4, Stard7, Stat2, Stc2, Steap4, Stk24, Stk39, Stk4, Stn1, Stoml2, Stt3b, Stx1a, Stx8,
STXBP3A, Styxl2, Sub1, Sucla2, Sult1a1, Sumf1, Sumo1, Supt5, Supt6, Supv3l1, Surf2, Suz12, Swi5, Synj1, Synm, Synpo2, Synpo2l, Syt7, Taco1, Tada2a, Tada2b, Taf11, Taf2, Taf3, Taf4b,
Taf5, Taf6, Tanc1, Tarbp1, Tasor, Tasp1, Tbc1d10a, Tbc1d22b, Tbca, Tbcel, Tbrg1, Tbx18, Tcam1, Tcf12, Tcf21, Tcf25, Tcf7l2, Tcof1, Tcp1, Tcp11l2, Tcta, Tctn2, Tctn3, Tdrkh, Tent5c,
Terc, Terf1, Tex2, Tex30, Tfam, Tfb1m, Tfpt, Tgfb2, Tgfbi, Tgfbr1, Tgfbr2, Tgfbrap1, Thada, Thbs1, Them6, Themis2, Thoc3, Thrsp, Thtpa, Thumpd2, Tial1, Tigd3, Timm17a, Timm44, Timm50,
Timp4, Tinf2, Tiparp, Tipin, Tjp2, Tk2, Tlcd2, Tlr7, Tma16, Tma7, Tmbim4, Tmed1, Tmed4, Tmem116, Tmem119, Tmem128, Tmem129, Tmem132a, Tmem140, Tmem161a, Tmem177, Tmem179b, Tmem182, Tmem201, Tmem209,
Tmem214, Tmem245, Tmem64, Tmem69, Tmem71, Tmem88, Tmem89, Tmx2, Tmx4, Tnf, Tnfaip6, Tnfrsf12a, Tnfrsf1a, Tnfrsf1b, Tnfrsf22, Tnfrsf23, Tnfsf10, Tnks, Tns2, Tob1, Tomm22, Tomm34, Tomm5, Tomm7, Top2b,
Tor1b, Tor3a, Tpcn1, Tpcn2, Tpd52l2, Tpm1, Tpp1, Tprn, Tra2b, Tradd, Traf1, Trafd1, Trappc11, Trappc2b, Trappc2l, Trappc6a, Trdnos, Trib1, Trim11, Trim45, Trim47, Trim55, Trim56, Trmt10b, Trmt5,
Trp53cor1, Trpc3, Trps1, Tsc2, Tsfm, Tsn, Tspan13, Tspan14, Tspan15, Tspan18, Tspan2, Tspan31, Tspyl5, Ttc1, Ttc19, Ttc39b, Ttll4, Ttn, Tuba1a, Tuba4a, Tuba8, Tubb2a, Tubb6, Tubgcp3, Tubgcp6,
Twf1, Txnip, Tyrobp, U2af1l4, Uap1l1, Uba7, Ubap2l, Ube2a, Ube2d3, Ube2g1, Ube2h, Ube2i, Ube2l3, Ube2o, Ube2v2, Uba52, Ubiad1, Ubl5, Ubn2, Ubqln2, Ubr2, Ubr3, Ubr5, Ubxn4, Ubxn6,
Uck1, Ucp3, Ufsp2, Uhmk1, Ulk2, Umps, Unc119, Unc13b, Upp1, Uqcc2, Uqcrfs1, Ushbp1, Usp13, Usp15, Usp27x, Usp39, Usp40, Usp53, Ust, Utp11, Utp15, Utp25, Utp3, Utp6, Uty,
Uvrag, Vapb, Vat1, Vcf2, Vcl, Vcpip1, Vim, Vmp1, Vps13a, Vps25, Vps33a, Vps36, Vps53, Vrk3, Vta1, Vwf, Wdfy3, Wdr26, Wdr36, Wdr44, Wdr48, Wdr6, Wdr7, Wdr70, Wdr74,
Wdsub1, Wnk1, Xab2, Xirp2, Xpa, Xpnpep3, Ybx3, Yju2b, Ythdf1, Zbed5-ps, Zbtb43, Zbtb49, Zc2hc1c, Zc3h11a, Zc3h15, Zc3h6, Zc3hc1, Zc4h2, Zcchc17, Zcrb1, Zdhhc20, Zdhhc4, Zfand4, Zfp105, Zfp108,
Zfp11, Zfp111, Zfp12, Zfp146, Zfp169, Zfp182, Zfp229, Zfp251, Pex1, Zfp266, Zfp275, Zfp292, Zfp324, Zfp334, Zfp369, Zfp36l2, Zfp40, Zfp418, Zfp422, Zfp454, Zfp472, Zfp473, Zfp511, Zfp60, Zfp658,
Zfp661, Zfp664, Zfp688, Zfp691, Zfp692, Zfp696, Zfp704, Zfp707, Zfp709, Zfp746, Zfp747, Zfp747l1, Zfp763, Zfp770, Zfp810, Zfp820, Zfp85os, Zfp871, Zfp873, Zfp874b, Zfp90, Zfp93, Zfp935, Zfp938, Zfp945,
Zfp948, Zfp953, Zfp974, Zfp984, Zfp994, Zfpl1, Zfyve1, Zfyve16, Zkscan5, Zkscan6, Zmat1, Zmat2, Zmpste24, Znhit2, Znhit3, Zswim3, Zswim6, Zup1, Zwint
